Disease: Thrombocytosis, Autosomal Dominant
Species: Homo sapiens
Database: DisGeNET, curated associations
UMLS: C3489628
Class: Disease or Syndrome

Associated genes (9):
- CALR (calreticulin): score 0.30; CTD; 0 papers
- FGF2 (fibroblast growth factor 2): score 0.30; CTD; 1 papers
- IFNA2 (interferon alpha 2): score 0.30; CTD; 1 papers
- JAK2 (Janus kinase 2): score 0.30; CTD; 8 papers
- PDGFA (platelet derived growth factor subunit A): score 0.30; CTD; 1 papers
- PDGFB (platelet derived growth factor subunit B): score 0.30; CTD; 1 papers
- TGFB1 (transforming growth factor beta 1): score 0.30; CTD; 1 papers
- THPO (thrombopoietin): score 0.30; CTD; 0 papers
- SH2B3 (SH2B adaptor protein 3): score 0.30; CTD; 0 papers
